Disease: autosomal dominant nonsyndromic deafness 36
Species: Homo sapiens
Database: Rat Genome Database disease ontology annotations
Description: An autosomal dominant nonsyndromic deafness that is characterized by postlingual onset with flat or gently downsloping audioprofiles and has material basis in mutation in the TMC1 gene on chromosome 9q21.
Identifier: DOID:0110563
Synonyms: autosomal dominant deafness 36; autosomal dominant nonsyndromic hearing loss 36; DFNA36
Parent terms: is a autosomal dominant nonsyndromic deafness
Evidence codes: EXP inferred from experiment; IAGP association of genotype and phenotype; ISS sequence or structural similarity

Genes annotated directly (2):
- TMC1 (transmembrane channel like 1): EXP from CTD; IAGP from ClinVar; IAGP from OMIM; 8 more
- USH2A (usherin): IAGP from ClinVar
